HMDB Metabolites of Enzymes
Organism: Homo sapiens
Source: Harmonizome
Biomolecular interactions between metabolites and proteins, such as processing enzymes, curated from literature

COQ3 (3-Polyprenyl-4,5-dihydroxybenzoate)
CHRM1 (Scopolamine; A tropane alkaloid that is the (S)-tropic acid ester of 6beta,7beta-epoxy-1alphaH,5alphaH-tropan-3alpha-ol. (Chemical Entities of Biological Interest Ontology, CHEBI_16794))
ENPP2 (LysoPE(20:3(5Z,8Z,11Z)/0:0))
ENPP2 (LysoPE(0:0/22:5(4Z,7Z,10Z,13Z,16Z)))
GPHN (Adenylyl-molybdopterin)
ADRA1A, ADRA2A (Phentolamine)
ABCG2, ALDH2 (Daidzin)
ABCB1, ACHE, BCHE, CYP1A2 (Tacrine)
HTR1A (Alverine)
CRAT, SLC25A20 (L-Acetylcarnitine)
GLYAT, GLYATL1, GLYATL2, GLYATL3 (3-Hydroxyhippuric acid)
CXCR4 (Plerixafor)
APOH, CRLS1, LCLAT1 (CL(20:4(5Z,8Z,11Z,14Z)/20:3(5Z,8Z,11Z)/18:2(9Z,12Z)/18:2(9Z,12Z)))
DHDH, EPHX1 (1,2-Dihydronaphthalene-1,2-diol; A member of the class of naphthalenediols that is 1,2-dihydronaphthalene substituted by hydroxy groups at positions 1 and 2 respectively. (Chemical Entities of Biological Interest Ontology, CHEBI_28516))
HPD (Nitisinone)
CYP2D6 (Oxamniquine)
SLC15A1, SLC15A2, SLC22A5 (Azidocillin)
CHRM1, CHRM2, CHRM3 (Tridihexethyl)
CHRM1, CHRM2, CHRM3, CHRM4, CHRM5 (Homatropine Methylbromide; An organic bromide salt that has formula C17H24NO3.Br. (Chemical Entities of Biological Interest Ontology, CHEBI_50373))
SCN5A (Indecainide)
CACNG1, DRD2, HTR2A (Fluspirilene)
SIRT1 (Resveratrol)
CYP3A4 (Paramethasone)
GLB1, LCT, ST3GAL5 (Ganglioside GA1 (d18:1/20:0))
ABCB1, CYP3A4, ESR1, ESR2, MAP2 (Estramustine)
CYP11A1, CYP19A1, CYP1A2, CYP2C19, CYP3A4 (Aminoglutethimide)
ABCC1, CYP2C9, CYP2D6, TOP2A (Idarubicin; An anthracycline antibiotic that has formula C26H27NO9. (Chemical Entities of Biological Interest Ontology, CHEBI_42068))
SLC22A3 (Melphalan; A phenylalanine derivative comprising L-phenylalanine having [bis(2-chloroethyl)amino group at the 4-position on the phenyl ring. (Chemical Entities of Biological Interest Ontology, CHEBI_28876))
MPO, SLC15A1, SLC15A2, SLC22A5 (Cefdinir; A cephalosporin compound having 7beta-2-(2-amino-thiazol-4-yl)-2-[(Z)-hydroxyimino]-acetylamino- and 3-vinyl side groups. (Chemical Entities of Biological Interest Ontology, CHEBI_3485))
ADK, ENPP1, IMPDH1, NT5C2, SLC28A3, SLC29A1 (Ribavirin; A 1-ribosyltriazole that is the 1-ribofuranosyl derivative of 1,2,4-triazole-3-carboxamide. An inhibitor of HCV polymerase. (Chemical Entities of Biological Interest Ontology, CHEBI_63580))
